Organism: Homo sapiens
Source: Gene Ontology annotations
Aspect: biological process
Evidence codes: IBA biological aspect of ancestor; IDA direct assay; IEA electronic annotation; IMP mutant phenotype; NAS non-traceable author statement

Genes annotated directly (6):
- PPAT (phosphoribosyl pyrophosphate amidotransferase): involved in, IEA
- PAICS (phosphoribosylaminoimidazole carboxylase and phosphoribosylaminoimidazolesuccinocarboxamide synthase): acts upstream of or within, IMP PMID:27590927 | involved in, IDA PMID:27590927; IEA; IBA
- ATIC (5-aminoimidazole-4-carboxamide ribonucleotide formyltransferase/IMP cyclohydrolase): acts upstream of or within, IDA PMID:26588576 | involved in, IDA PMID:26588576; IBA; IEA
- ADSL (adenylosuccinate lyase): involved in, IEA
- PFAS (phosphoribosylformylglycinamidine synthase): acts upstream of or within, IMP PMID:27590927 | involved in, NAS PMID:10548741; IDA PMID:27590927; IEA
- GART (phosphoribosylglycinamide formyltransferase, phosphoribosylglycinamide synthetase, phosphoribosylaminoimidazole synthetase): acts upstream of or within, IDA PMID:2183217 | involved in, IDA PMID:2183217; IEA

GO term: 'de novo' IMP biosynthetic process
The chemical reactions and pathways resulting in the formation of IMP, inosine monophosphate, by the stepwise assembly of a purine ring on ribose 5-phosphate.
Identifier: GO:0006189
Synonyms: 'de novo' IMP anabolism; 'de novo' IMP biosynthesis; 'de novo' IMP formation; 'de novo' IMP synthesis
Parent terms: is a IMP biosynthetic process
